# associative learning

Organism: Homo sapiens
Source: Harmonizome dataset GO Biological Process Annotations 2015
Set type: biological process

Learning by associating a stimulus (the cause) with a particular outcome (the effect). (Gene Ontology, GO_0008306)

Genes (67):
ABL2 ADAM2 ADRA1B APBB1 APP ATP1A2 ATP1A3 ATXN1 BRAF BTG2 CACNA1C CDK5 CHRNB2 CLN3 CLN8 CRH CRHR1 CTNS DBH DCDC2 DEAF1 DRD1 DRD2 DRD3 DRD4
DRD5 FOS FOXB1 GABRA5 GRIN1 GRIN2A GRM7 HIF1A HMGCR HRAS HRH1 HRH2 HTT IFT20 ITGB1 KIT KRAS LRRN4 MECP2 NETO1 NEUROD2 NF1 NLGN3 NPS NRAS
PDE1B PDE8B PPP1R1B PPT1 RELN RGS14 RIC8A RIN1 SCT SHANK1 SRF SYNGAP1 TAC1 TACR1 TANC1 TNR UCN

Link: http://amigo.geneontology.org/amigo/term/GO:0008306
